Phenotype: spleen hyperplasia
Species: Mus musculus
Database: Mouse Genome Informatics, Mammalian Phenotype annotations of single-gene genotypes
Description: increase in the number of normal cells in normal arrangement in the spleen, typically resulting in increased size
Identifier: MP:0000693
Synonyms: hyperplastic spleen; increased spleen cellularity; splenic hyperplasia
Parent terms: is a enlarged spleen

Genes whose perturbation gives this phenotype (86):
- Ackr4 (atypical chemokine receptor 4): Ackr4<tm1.1Rjbn>/Ackr4<tm1.1Rjbn> PMID:20562329
- Asxl1 (ASXL transcriptional regulator 1): Asxl1<tm1Bc>/Asxl1<tm1Bc> PMID:19861679
- Bcl2l11 (BCL2 like 11): Bcl2l11<tm1.1Ast>/Bcl2l11<tm1.1Ast> PMID:10576740
- Bcl6 (B cell leukemia/lymphoma 6): Bcl6<tm1Rdf>/Bcl6<tm1Rdf> PMID:9171827; Bcl6<tm2Rdf>/Bcl6<tm2Rdf> PMID:9171827
- Bhlhe40 (basic helix-loop-helix family, member e40): Bhlhe40<tm1Tan>/Bhlhe40<tm1Tan> PMID:11668339
- Bmf (BCL2 modifying factor): Bmf<tm1.1Ast>/Bmf<tm1.1Ast> PMID:18299399
- Bnip3l (BCL2/adenovirus E1B interacting protein 3-like): Bnip3l<tm1Ney>/Bnip3l<tm1Ney> PMID:18048346
- Card11 (caspase recruitment domain family, member 11): Card11<unm>/Card11<unm> PMID:12818157
- Cbl (Cbl proto-oncogene): Cbl<tm1Wlan>/Cbl<tm1Wlan> PMID:12591907; Cbl<tm1Ddlb>/Cbl<tm1Ddlb> PMID:12591907; Cbl<tm1Ddlb>/Cbl<tm1Ddlb> PMID:16211006; 2 more
- Ccne1 (cyclin E1): Ccne1<tm1Clur>/Ccne1<tm1Clur> PMID:18559482
- Cdkn1a (cyclin dependent kinase inhibitor 1A): Cdkn1a<tm1Tyj>/Cdkn1a<tm1Tyj> PMID:10655105
- Cdkn1b (cyclin dependent kinase inhibitor 1B): Cdkn1b<tm1Mlf>/Cdkn1b<tm1Mlf> PMID:8646781
- Cdkn2b (cyclin dependent kinase inhibitor 2B): Cdkn2b<tm1Bbd>/Cdkn2b<tm1Bbd> PMID:10880462
- Cdkn2c (cyclin dependent kinase inhibitor 2C): Cdkn2c<tm1Yxi>/Cdkn2c<tm1Yxi> PMID:9744866
- Cftr (CF transmembrane conductance regulator): Cftr<tm1Unc>/Cftr<tm1Unc> PMID:1380723
- Cish (cytokine inducible SH2-containing protein): Cish<tm1.2Cdon>/Cish<tm1.2Cdon> PMID:23727894
- Cycs (cytochrome c, somatic): Cycs<tm1Mak>/Cycs<tm1Mak> PMID:15907471
- Cyp19a1 (cytochrome P450, family 19, subfamily a, polypeptide 1): Cyp19a1<tm1Esi>/Cyp19a1<tm1Esi> PMID:15314222
- Dido1 (death inducer-obliterator 1): Dido1<tm1Cmar>/Dido1<tm1Cmar> PMID:16127461; Dido1<tm1Cmar>/Dido1<+> PMID:16127461
- Dtx1 (deltex 1, E3 ubiquitin ligase): Dtx1<tm1.2Mzl>/Dtx1<tm1.2Mzl> PMID:19592273
- Esr2 (estrogen receptor 2 (beta)): Esr2<tm1Unc>/Esr2<tm1Unc> PMID:12740446
- Fli1 (Fli1 proto-oncogene, ETS transcription factor): Fli1<tm1.1Dkw>/Fli1<tm1.1Dkw> PMID:18641300
- Foxo3 (forkhead box O3): Foxo3<Gt(XAO26)Byg>/Foxo3<Gt(XAO26)Byg> PMID:15308101
- Gadd45b (growth arrest and DNA-damage-inducible 45 beta): Gadd45b<tm1Flv>/Gadd45b<tm1Flv> PMID:16287712
- Gpr83 (G protein-coupled receptor 83): Gpr83<tm1.1Fpow>/Gpr83<tm1.1Fpow> PMID:18479351
- Hmox1 (heme oxygenase 1): Hmox1<tm1Poss>/Hmox1<tm1Poss> PMID:9380735
- Hprt1 (hypoxanthine phosphoribosyltransferase 1): Hprt1<tm1(CUX1)Anep>/Hprt1<+> PMID:17018605
- Ikzf1 (IKAROS family zinc finger 1): Ikzf1<tm1Kge>/Ikzf1<+> PMID:7585946
- Il10 (interleukin 10): Il10<tm1.1Roer>/Il10<tm1.1Roer> PMID:19620304
- Il10rb (interleukin 10 receptor, beta): Il10rb<tm1Agt>/Il10rb<tm1Agt> PMID:9463407
- Il2 (interleukin 2): Il2<tm1Hor>/Il2<tm1Hor> PMID:7489743
- Il2rg (interleukin 2 receptor, gamma chain): Il2rg<tm1Wjl>/Y PMID:7697543
- Il6st (interleukin 6 signal transducer): Il6st<tm1Thir>/Il6st<tm1Thir> PMID:10661409
- Ing2 (inhibitor of growth family, member 2): Ing2<tm1.1Ccha>/Ing2<tm1.1Ccha> PMID:21124965
- Inpp5d (inositol polyphosphate-5-phosphatase D): Inpp5d<tm1Rkh>/Inpp5d<tm1Rkh> PMID:9620849
- Irf8 (interferon regulatory factor 8): Irf8<tm1Hor>/Irf8<tm1Hor> PMID:8861914
- Itfg2 (integrin alpha FG-GAP repeat containing 2): Itfg2<Gt(OST215121)Lex>/Itfg2<Gt(OST215121)Lex> PMID:23997217
- Itgal (integrin alpha L): Itgal<tm1Hlz>/Itgal<tm1Hlz> PMID:15955836
- Kit (Kit proto-oncogene receptor tyrosine kinase): Kit<tm3Ber>/Kit<tm3Ber> PMID:15067126; Kit<tm4.1Bsm>/Kit<+> PMID:22652566
- Klf13 (Kruppel-like transcription factor 13): Klf13<tm1Kren>/Klf13<tm1Kren> PMID:17442931; Klf13<tm1Coll>/Klf13<tm1Coll> PMID:18285334
- Lat (linker for activation of T cells): Lat<tm1.1Mal>/Lat<tm1.1Mal> PMID:12065839; Lat<tm1.1Lov>/Lat<tm1.1Lov> PMID:17081783
- Lat2 (linker for activation of T cells family, member 2): Lat2<tm1Wz>/Lat2<tm1Wz> PMID:17081783
- Lcn2 (lipocalin 2): Lcn2<tm1Mrgr>/Lcn2<tm1Mrgr> PMID:21507940
- Ldha (lactate dehydrogenase A): Ldha<a-m1Neu>/Ldha<a-m1Neu> PMID:3595765
- Lgals9 (lectin, galactose binding, soluble 9): Lgals9<tm1.1Cfg>/Lgals9<tm1.1Cfg> PMID:23118208
- Ltb (lymphotoxin B): Ltb<tm1Krn>/Ltb<tm1Krn> PMID:12115620
- Lyn (Lyn proto-oncogene, Src family tyrosine kinase): Lyn<tm1Sor>/Lyn<tm1Sor> PMID:19150426; Lyn<weeb>/Lyn<weeb> PMID:19150426
- Mark2 (MAP/microtubule affinity regulating kinase 2): Mark2<tm1Hpw>/Mark2<tm1Hpw> PMID:11287624
- Mfge8 (milk fat globule EGF and factor V/VIII domain containing): Mfge8<tm1Osa>/Mfge8<tm1Osa> PMID:15155946
- Mir144 (microRNA 144): Mir144/Mir451a<tm1.1Mjwe>/Mir144/Mir451a<tm1.1Mjwe> PMID:20679398
- Mir451a (microRNA 451a): Mir144/Mir451a<tm1.1Mjwe>/Mir144/Mir451a<tm1.1Mjwe> PMID:20679398
- Nckap1l (NCK associated protein 1 like): Nckap1l<m1Iri>/Nckap1l<m1Iri> PMID:19015308
- Neu1 (neuraminidase 1): Neu1<tm1Adz>/Neu1<tm1Adz> PMID:12023988
- Olah (oleoyl-ACP hydrolase): Olah<em1Kedk>/Olah<em1Kedk> PMID:39137778
- Pawr (pro-apoptotic WT1 regulator): Pawr<tm1Jmos>/Pawr<tm1Jmos> PMID:12970181
- Plcg2 (phospholipase C, gamma 2): Plcg2<tm1.1Kuro>/Plcg2<tm1.1Kuro> PMID:16585562
- Pld4 (phospholipase D family member 4): Pld4<thss>/Pld4<thss> PMID:30679154
- Ppia (peptidylprolyl isomerase A): Ppia<tm1Lubn>/Ppia<tm1Lubn> PMID:15308100
- Ppm1d (protein phosphatase 1D magnesium-dependent, delta isoform): Ppm1d<tm1Lad>/Ppm1d<tm1Lad> PMID:11809801
- Ptgs2 (prostaglandin-endoperoxide synthase 2): Ptgs2<tm1Unc>/Ptgs2<tm1Unc> PMID:8521477
- Ptpn2 (protein tyrosine phosphatase, non-receptor type 2): Ptpn2<tm1Mtr>/Ptpn2<tm1Mtr> PMID:9271584
- Ptpn22 (protein tyrosine phosphatase, non-receptor type 22 (lymphoid)): Ptpn22<tm1.1Draw>/Ptpn22<tm1.1Draw> PMID:23619366; Ptpn22<tm1.1Draw>/Ptpn22<+> PMID:23619366
- Ptprc (protein tyrosine phosphatase receptor type C): Ptprc<tm1Holm>/Ptprc<tm1Holm> PMID:8666928
- Rad50 (RAD50 double strand break repair protein): Rad50<tm2Jpt>/Rad50<tm2Jpt> PMID:12208847
- Relb (Relb proto-oncogene, NFKB subunit): Relb<tm1Brv>/Relb<tm1Brv> PMID:14499111
- Sac3d1 (SAC3 domain containing 1): Sac3d1<tm1Hnaka>/Sac3d1<tm1Hnaka> PMID:18838617
- Sell (selectin, lymphocyte): Sell<tm1Tft>/Sell<tm1Tft> PMID:17182566; Sell<tm2Tft>/Sell<tm2Tft> PMID:14614858; Sell<tm2.1Tft>/Sell<tm2.1Tft> PMID:14614858
- Sh2b3 (SH2B adaptor protein 3): Sh2b3<tm1Paw>/Sh2b3<tm1Paw> PMID:15705783
- Sipa1 (signal-induced proliferation associated gene 1): Sipa1<tm1Nm>/Sipa1<tm1Nm> PMID:12892713
- Spi1 (Spi-1 proto-oncogene): Spi1<tm1.1Dgt>/Spi1<tm1.1Dgt> PMID:15146183; Spi1<tm1.3Dgt>/Spi1<tm1.3Dgt> PMID:15146183
- Tank (TRAF family member-associated Nf-kappa B activator): Tank<tm1Aki>/Tank<tm1Aki> PMID:19668221
- Tcra (T cell receptor alpha chain): Tcra<tm1Mjo>/Tcra<tm1Mjo> PMID:7991563
- Tcrg (T cell receptor gamma chain): Tcrg<tm1Scar>/Tcrg<tm1Scar> PMID:16034115
- Tlr7 (toll-like receptor 7): Tlr7<em2Anu>/Tlr7<em2Anu> PMID:35477763; Tlr7<em2Anu>/Tlr7<+> PMID:35477763
- Tmem35a (transmembrane protein 35A): Tmem35a<tm1.1(KOMP)Vlcg>/Y PMID:27170659
- Tnfaip8l2 (tumor necrosis factor, alpha-induced protein 8-like 2): Tnfaip8l2<tm1Yhcn>/Tnfaip8l2<tm1Yhcn> PMID:18455983
- Tnfrsf11a (tumor necrosis factor receptor superfamily, member 11a, NFKB activator): Tnfrsf11a<tm1Imx>/Tnfrsf11a<tm1Imx> PMID:10500098
- Tnip1 (TNFAIP3 interacting protein 1): Tnip1<Gt(E059E05)Wrst>/Tnip1<Gt(E059E05)Wrst> PMID:22011580
- Traf3ip2 (TRAF3 interacting protein 2): Traf3ip2<tm1.1Lix>/Traf3ip2<tm1.1Lix> PMID:22585710
- Trap1 (TNF receptor-associated protein 1): Trap1<Gt(E150H04)Wrst>/Trap1<Gt(E150H04)Wrst> PMID:25088416
- Trp53 (transformation related protein 53): Trp53<tm1Thst>/Trp53<+> PMID:23665223; Trp53<tm1.1Thst>/Trp53<tm1.1Thst> PMID:23665223; Trp53<tm1.1Thst>/Trp53<+> PMID:23665223; 1 more
- Ung (uracil DNA glycosylase): Ung<tm1Tld>/Ung<tm1Tld> PMID:12934097
- Was (Wiskott-Aldrich syndrome): Was<tm1Sbs>/Was<tm1Sbs> PMID:19805221; Was<tm1Itl>/Was<tm1Itl> PMID:19805221; Was<tm1Itl>/Y PMID:19805221; 1 more
- Zfp14 (zinc finger protein 14): Zfp14<tm1Xch>/Zfp14<tm1Xch> PMID:36349645; Zfp14<tm1Xch>/Zfp14<+> PMID:36349645
- Zfp36 (zinc finger protein 36): Zfp36<tm1Pjb>/Zfp36<tm1Pjb> PMID:8630730
- Zfp871 (zinc finger protein 871): Zfp871<tm1a(EUCOMM)Wtsi>/Zfp871<+> PMID:34257081
